Organism: Gallus gallus
Source: Gene Ontology annotations
Aspect: biological process
Evidence codes: IEA electronic annotation

Genes annotated directly (1):
- MYOCD (myocardin): involved in, IEA

Further genes annotated to more specific terms (49):
FHL2 CSRP3 RBPJ NRAP PROX1 NEB TBX18 JAG1 BMPR1A P29616 GATA6 NKX2-5 MYLK BMP4 MTOR ALPK3 TBX5 TGFB2 ASB2 CDC42 SRF HAND2 PDGFRB NRG1 OBSCN
TCAP NOTCH1 ALPK2 ANXA2 ATVR1 TBXT MYH11 MAML1 FHOD3 SIK1 REST NEBL A0A8V1A7R6 PRICKLE1 SOX10 TBX2 A0A8V0ZUU8 ACTN2 BMP10 TBX3 BMP2 ISL1 MYLK3 GREM1

GO term: cardiocyte differentiation
The process in which a relatively unspecialized cell acquires the specialized structural and/or functional features of a cell that will form part of the cardiac organ of an individual.
Identifier: GO:0035051
Synonyms: cardiac cell differentiation; heart cell differentiation
Parent terms: is a cell differentiation; part of heart development
Child terms with annotated genes: cardiac septum cell differentiation (3); cardiac endothelial cell differentiation (4); cardioblast differentiation (10); cardiac cell development (32); cardiac muscle cell differentiation (35); cardiac cell fate commitment (4); cardiac neuron differentiation (1); cardiac vascular smooth muscle cell differentiation (2); cardiac neural crest cell differentiation involved in heart development (3); endocardial cushion cell differentiation (2)
